select
Homo sapiens, Harmonizome dataset GeneRIF Biological Term Annotations

Set type: biological term
Association: gene-biological term associations from literature-supported statements describing functions of genes
Measurement: association by literature curation

Genes (108):
- ABCA4 (ATP binding cassette subfamily A member 4)
- ABCG2 (ATP binding cassette subfamily G member 2 (JR blood group))
- ADORA2A (adenosine A2a receptor)
- ALDH1A1 (aldehyde dehydrogenase 1 family member A1)
- AMACR (alpha-methylacyl-CoA racemase)
- ANXA1 (annexin A1)
- APOBEC3B (apolipoprotein B mRNA editing enzyme catalytic subunit 3B)
- AR (androgen receptor)
- ARF1 (ARF GTPase 1)
- ATR (ATR checkpoint kinase)
- BBC3 (BCL2 binding component 3)
- BCL2 (BCL2 apoptosis regulator)
- BCL2L11 (BCL2 like 11)
- BCL6 (BCL6 transcription repressor)
- BST2 (bone marrow stromal cell antigen 2)
- CA12 (carbonic anhydrase 12)
- CA9 (carbonic anhydrase 9)
- CCND1 (cyclin D1)
- CD44 (CD44 molecule (IN blood group))
- CDK8 (cyclin dependent kinase 8)
- CDKN1B (cyclin dependent kinase inhibitor 1B)
- CDKN2A (cyclin dependent kinase inhibitor 2A)
- CLDN1 (claudin 1)
- COMT (catechol-O-methyltransferase)
- CRP (C-reactive protein)
- CSE1L (chromosome segregation 1 like)
- CXCL12 (C-X-C motif chemokine ligand 12)
- CYP1A1 (cytochrome P450 family 1 subfamily A member 1)
- DICER1 (dicer 1, ribonuclease III)
- EGFR (epidermal growth factor receptor)
- EPHB4 (EPH receptor B4)
- ERBB2 (erb-b2 receptor tyrosine kinase 2)
- ERG (ETS transcription factor ERG)
- FEN1 (flap structure-specific endonuclease 1)
- FGFR3 (fibroblast growth factor receptor 3)
- FHIT (fragile histidine triad diadenosine triphosphatase)
- GH1 (growth hormone 1)
- GJA1 (gap junction protein alpha 1)
- GRIK2 (glutamate ionotropic receptor kainate type subunit 2)
- HASPIN (histone H3 associated protein kinase)
- HLA-DRB1 (major histocompatibility complex, class II, DR beta 1)
- HTR7 (5-hydroxytryptamine receptor 7)
- IDO1 (indoleamine 2,3-dioxygenase 1)
- IFI30 (IFI30 lysosomal thiol reductase)
- IFNG (interferon gamma)
- IKBKB (inhibitor of nuclear factor kappa B kinase subunit beta)
- JAK2 (Janus kinase 2)
- KHSRP (KH-type splicing regulatory protein)
- KLF1 (KLF transcription factor 1)
- KLK6 (kallikrein related peptidase 6)
- KRAS (KRas proto-oncogene, GTPase)
- KRT19 (keratin 19)
- LRRK2 (leucine rich repeat kinase 2)
- MAPK1 (mitogen-activated protein kinase 1)
- MAPK3 (mitogen-activated protein kinase 3)
- MIR21 (microRNA 21)
- MIR375 (microRNA 375)
- MKI67 (marker of proliferation Ki-67)
- MMP9 (matrix metallopeptidase 9)
- MRC1 (mannose receptor C-type 1)
- MTOR (mechanistic target of rapamycin kinase)
- MYC (MYC proto-oncogene, bHLH transcription factor)
- NCOA3 (nuclear receptor coactivator 3)
- NFKB1 (nuclear factor kappa B subunit 1)
- NPPB (natriuretic peptide B)
- NR1I2 (nuclear receptor subfamily 1 group I member 2)
- NRG1 (neuregulin 1)
- NUP98 (nucleoporin 98 and 96 precursor)
- OCLN (occludin)
- PEX19 (peroxisomal biogenesis factor 19)
- PGR (progesterone receptor)
- PLSCR1 (phospholipid scramblase 1)
- POMGNT1 (protein O-linked mannose N-acetylglucosaminyltransferase 1 (beta 1,2-))
- POMT1 (protein O-mannosyltransferase 1)
- PRKN (parkin RBR E3 ubiquitin protein ligase)
- PROM1 (prominin 1)
- PSEN1 (presenilin 1)
- RB1 (RB transcriptional corepressor 1)
- RELA (RELA proto-oncogene, NF-kB subunit)
- RRM1 (ribonucleotide reductase catalytic subunit M1)
- RUNX3 (RUNX family transcription factor 3)
- SCN5A (sodium voltage-gated channel alpha subunit 5)
- SERPINB5 (serpin family B member 5)
- SIAH2 (siah E3 ubiquitin protein ligase 2)
- SLC2A4 (solute carrier family 2 member 4)
- SMUG1 (single-strand-selective monofunctional uracil-DNA glycosylase 1)
- SNCA (synuclein alpha)
- SOD1 (superoxide dismutase 1)
- SPP1 (secreted phosphoprotein 1)
- STAT1 (signal transducer and activator of transcription 1)
- STAT5A (signal transducer and activator of transcription 5A)
- TERT (telomerase reverse transcriptase)
- TG (thyroglobulin)
- TJP1 (tight junction protein 1)
- TNFRSF11A (TNF receptor superfamily member 11a)
- TNFRSF6B (TNF receptor superfamily member 6b)
- TNFRSF9 (TNF receptor superfamily member 9)
- TNFSF11 (TNF superfamily member 11)
- TOP2A (DNA topoisomerase II alpha)
- TP53 (tumor protein p53)
- TP63 (tumor protein p63)
- TUT1 (terminal uridylyl transferase 1, U6 snRNA-specific)
- U2AF2 (U2 small nuclear RNA auxiliary factor 2)
- UBA52 (ubiquitin A-52 residue ribosomal protein fusion product 1)
- VAMP3 (vesicle associated membrane protein 3)
- VEGFA (vascular endothelial growth factor A)
- WT1 (WT1 transcription factor)
- ZAP70 (zeta chain of T cell receptor associated protein kinase 70)
